Transcription factor: Kr-h1 (Kruppel homolog 1)
Species: Drosophila melanogaster
Database: TFLink, small- and large-scale evidence

Targets (1):
- spok (spookier)
